# Decreased Mean Platelet Volume (MP:0008935)

Organism: Mus musculus
Source: Enrichr library KOMP2 Mouse Phenotypes 2022
Set type: genes associated with a phenotype
Resource: https://www.mousephenotype.org/

Genes (46):
Abcc2 Aopep Atf2 Atp2a2 Atp6v1d Cbx6 Chd2 Ckb Col1a2 Cul4a Cyb561a3 Cyp27a1 Dbn1 Dll1 Duoxa2 Ethe1 Fbxo25 Fbxo36 Gsk3a Il18rap Jmjd6 Kcnj10 Lypd2 Marchf6 Pink1
Plcz1 Pld5 Polr3d Ppp2r5e Ppp3cc Prkab2 Rasgrp3 Rest Scn4a Sdc4 Selenok Stk26 Syncrip Tardbp Tcf25 Tox2 Trdmt1 Trim37 Tut4 Uqcrq Usp16
